# establishment of meiotic spindle localization

Organism: Danio rerio
Source: Gene Ontology annotations
Aspect: biological process
Evidence codes: IBA biological aspect of ancestor; IEA electronic annotation

The cell cycle process in which the directed movement of the meiotic spindle to a specific location in the cell occurs.

Genes annotated directly (3):
- aspm (assembly factor for spindle microtubules): involved in, IBA
- spire1a (spire-type actin nucleation factor 1a): involved in, IBA; IEA
- spire2 (spire-type actin nucleation factor 2): involved in, IBA; IEA

Identifier: GO:0051295
Synonyms: establishment of meiotic spindle localisation; meiotic spindle positioning; spindle positioning involved in meiotic cell cycle
Parent terms: is a establishment of spindle localization; is a meiotic cell cycle process
